Organism: Rattus norvegicus
Source: Gene Ontology annotations
Aspect: biological process
Evidence codes: IDA direct assay; IEA electronic annotation; IMP mutant phenotype; ISO sequence orthology; ISS sequence or structural similarity

Genes annotated directly (20):
- Tspo (translocator protein): involved in, IMP PMID:17174393
- Cldn16 (claudin 16): involved in, IDA PMID:15496416
- Ednra (endothelin receptor type A): involved in, IMP PMID:12628492
- Wfs1 (wolframin ER transmembrane glycoprotein): involved in, IEA; ISO
- Itpr1 (inositol 1,4,5-trisphosphate receptor, type 1): involved in, IDA PMID:19036964
- Jak3 (Janus kinase 3): involved in, IMP PMID:16371324
- Aqp2 (aquaporin 2): involved in, IMP PMID:18094031
- Wnk3 (WNK lysine deficient protein kinase 3): involved in, IEA; ISO
- Hcrt (hypocretin neuropeptide precursor): involved in, IMP PMID:15858425
- Oga (O-GlcNAcase): involved in, IMP PMID:19139380
- Lpar3 (lysophosphatidic acid receptor 3): involved in, IMP PMID:11340076
- Cracr2a (calcium release activated channel regulator 2A): acts upstream of or within, ISO | involved in, ISO
- Arrb2 (arrestin, beta 2): involved in, IMP PMID:21078978
- F2r (coagulation factor II (thrombin) receptor): involved in, IMP PMID:15145074
- Mylk (myosin light chain kinase): involved in, IEA; ISO
- Homer1 (homer scaffold protein 1): acts upstream of or within, ISO
- Atp2b2 (ATPase plasma membrane Ca2+ transporting 2): acts upstream of or within, ISO
- Mchr1 (melanin-concentrating hormone receptor 1): involved in, IMP PMID:15117878
- Camk2a (calcium/calmodulin-dependent protein kinase II alpha): acts upstream of or within, ISO | involved in, ISS
- Trpc6 (transient receptor potential cation channel, subfamily C, member 6): acts upstream of or within, ISO

Genes annotated directly: involved in, ISO (9):
- Ank2 (ankyrin 2)
- Cacna1d (calcium voltage-gated channel subunit alpha1 D)
- Cacnb2 (calcium voltage-gated channel auxiliary subunit beta 2)
- Ccl4 (C-C motif chemokine ligand 4)
- Ccl5 (C-C motif chemokine ligand 5)
- Ccr1 (C-C motif chemokine receptor 1)
- Creb3 (cAMP responsive element binding protein 3)
- Lilra5 (leukocyte immunoglobulin like receptor A5)
- Stim2 (stromal interaction molecule 2)

Genes annotated directly: involved in, ISS; ISO (4):
Atp2b1, Ccl3, Ffar1, Orai1

Further genes annotated to more specific terms (83):
- Abl1 (ABL proto-oncogene 1, non-receptor tyrosine kinase)
- Adcyap1r1 (ADCYAP receptor type I)
- Adrb1 (adrenoceptor beta 1)
- Adrb2 (adrenoceptor beta 2)
- Agtr1a (angiotensin II receptor, type 1a)
- Akap5 (A-kinase anchoring protein 5)
- Akap6 (A-kinase anchoring protein 6)
- Aplnr (apelin receptor)
- Asph (aspartate-beta-hydroxylase)
- Atp2a1 (ATPase sarcoplasmic/endoplasmic reticulum Ca2+ transporting 1)
- Atp2c2 (ATPase secretory pathway Ca2+ transporting 2)
- Bak1 (BCL2-antagonist/killer 1)
- Bax (BCL2 associated X, apoptosis regulator)
- Bdkrb1 (bradykinin receptor B1)
- Bmp4 (bone morphogenetic protein 4)
- Cacna1c (calcium voltage-gated channel subunit alpha1 C)
- Capn3 (calpain 3)
- Cask (calcium/calmodulin dependent serine protein kinase)
- Casq1 (calsequestrin 1)
- Casr (calcium-sensing receptor)
- Cav1 (caveolin 1)
- Ccl2 (C-C motif chemokine ligand 2)
- Cd19 (CD19 molecule)
- Cd4 (Cd4 molecule)
- Cemip (cell migration inducing hyaluronidase 1)
- Crh (corticotropin releasing hormone)
- Cx3cl1 (C-X3-C motif chemokine ligand 1)
- Cxcl10 (C-X-C motif chemokine ligand 10)
- Cxcl11 (C-X-C motif chemokine ligand 11)
- Cxcl12 (C-X-C motif chemokine ligand 12)
- Cxcl9 (C-X-C motif chemokine ligand 9)
- Cxcr3 (C-X-C motif chemokine receptor 3)
- Cxcr4 (C-X-C motif chemokine receptor 4)
- Dbi (diazepam binding inhibitor, acyl-CoA binding protein)
- Drd1 (dopamine receptor D1)
- Dspp (dentin sialophosphoprotein)
- F2 (coagulation factor II, thrombin)
- F2rl3 (F2R like thrombin or trypsin receptor 3)
- G6pd (glucose-6-phosphate dehydrogenase)
- Gcg (glucagon)
- Gimap5 (GTPase, IMAP family member 5)
- Gjc2 (gap junction protein, gamma 2)
- Gper1 (G protein-coupled estrogen receptor 1)
- Gpr39 (G protein-coupled receptor 39)
- Grin1 (glutamate ionotropic receptor NMDA type subunit 1)
- Grm6 (glutamate metabotropic receptor 6)
- Gsto1 (glutathione S-transferase omega 1)
- Il13 (interleukin 13)
- Isl1 (ISL LIM homeobox 1)
- Lgals3 (galectin 3)
- Lhcgr (luteinizing hormone/choriogonadotropin receptor)
- Mir1 (microRNA 1)
- Mir1a-1 (microRNA 1a-1)
- Ms4a1 (membrane spanning 4-domains A1)
- Npsr1 (neuropeptide S receptor 1)
- Ntsr1 (neurotensin receptor 1)
- P2rx1 (purinergic receptor P2X 1)
- P2rx4 (purinergic receptor P2X 4)
- P2rx5 (purinergic receptor P2X 5)
- P2rx7 (purinergic receptor P2X 7)
- P2ry6 (pyrimidinergic receptor P2Y6)
- Pdgfb (platelet derived growth factor subunit B)
- Pdgfrb (platelet derived growth factor receptor beta)
- Pdpk1 (3-phosphoinositide dependent protein kinase-1)
- Pla2g1b (phospholipase A2 group IB)
- Plcg1 (phospholipase C, gamma 1)
- Plp1 (proteolipid protein 1)
- Ptgdr2 (prostaglandin D2 receptor 2)
- Rapgef3 (Rap guanine nucleotide exchange factor 3)
- Serpine1 (serpin family E member 1)
- Snca (synuclein alpha)
- Sri (sorcin)
- Stc1 (stanniocalcin 1)
- Thy1 (Thy-1 cell surface antigen)
- Tor2a (torsin family 2, member A)
- Trdn (triadin)
- Trpc1 (transient receptor potential cation channel, subfamily C, member 1)
- Trpc3 (transient receptor potential cation channel, subfamily C, member 3)
- Trpc4 (transient receptor potential cation channel, subfamily C, member 4)
- Trpv2 (transient receptor potential cation channel, subfamily V, member 2)
- Trpv3 (transient receptor potential cation channel, subfamily V, member 3)
- Ucn (urocortin)
- Xcl1 (X-C motif chemokine ligand 1)

GO term: positive regulation of calcium ion transport
Any process that activates or increases the frequency, rate or extent of the directed movement of calcium ions into, out of or within a cell, or between cells, by means of some agent such as a transporter or pore.
Identifier: GO:0051928
Synonyms: positive regulation of calcium transport; up regulation of calcium ion transport; up-regulation of calcium ion transport; upregulation of calcium ion transport
Parent terms: is a positive regulation of monoatomic ion transport; is a regulation of calcium ion transport
Regulates: positively regulates calcium ion transport
Child terms with annotated genes: positive regulation of calcium ion import (25); positive regulation of store-operated calcium entry (1); positive regulation of calcium ion import into sarcoplasmic reticulum (1); positive regulation of calcium ion transmembrane transport (69)
